LINC01000 (Homo sapiens): relations recorded in curated interaction databases

LINC01000 interacts with MOV10 (BioGRID) [PMID 22658674]; NXF1 (BioGRID) [PMID 22658674].